DOCK8 (Homo sapiens): relations recorded in curated interaction databases

DOCK8 interacts with ABLIM1 (BioGRID) [PMID 32203420]; ACAT1 (IntAct/BioGRID) [PMID 32203420]; ALDH18A1 (IntAct/BioGRID) [PMID 32203420]; ALDH7A1 (IntAct/BioGRID) [PMID 30021884]; ANP32A (IntAct/BioGRID) [PMID 32203420]; ANXA2 (IntAct/BioGRID) [PMID 32203420]; ANXA5 (IntAct/BioGRID) [PMID 32203420]; ANXA6 (IntAct/BioGRID) [PMID 32203420]; APPBP2 (IntAct/BioGRID) [PMID 28514442, 33961781]; ARPC3 (IntAct/BioGRID) [PMID 26186194, 28514442, 33961781]; ATP5PO (IntAct/BioGRID) [PMID 32203420]; AURKA (BioGRID) [PMID 32989298]; B2M (IntAct) [PMID 20064372]; BAG3 (IntAct/BioGRID) [PMID 26496610]; BSG (IntAct/BioGRID) [PMID 32203420]; BYSL (IntAct/BioGRID) [PMID 25416956]; CALD1 (IntAct/BioGRID) [PMID 32203420]; CARHSP1 (IntAct/BioGRID) [PMID 25416956]; CDC42 (BioGRID) [PMID 15304341, 31871319]; CDC5L (IntAct/BioGRID) [PMID 20467437]; CHMP2A (IntAct/BioGRID) [PMID 25416956]; CKB (IntAct/BioGRID) [PMID 32203420]; CLTA (BioGRID) [PMID 32203420]; COG6 (IntAct/BioGRID) [PMID 32296183]; COX5A (IntAct/BioGRID) [PMID 32203420].
DOCK8 interacts with CPNE7 (IntAct/BioGRID) [PMID 28514442, 33961781]; CRLF3 (IntAct/BioGRID) [PMID 24255178]; CS (IntAct/BioGRID) [PMID 32203420]; CSAG1 (IntAct) [PMID 32761762]; CSAG2 (IntAct) [PMID 32761762]; CSAG3 (IntAct) [PMID 32761762]; CUL4B (BioGRID) [PMID 28225217]; DCAF6 (BioGRID) [PMID 36688959]; DGCR6 (BioGRID) [PMID 24722188]; DLD (IntAct/BioGRID) [PMID 32203420]; DOCK6 (IntAct/BioGRID) [PMID 24255178, 28514442, 33961781]; DOCK7 (IntAct/BioGRID) [PMID 24255178, 28514442, 29467281, 32203420, 33961781, 35271311]; DSG1 (BioGRID) [PMID 32203420]; E2F3 (IntAct) [PMID 22157815]; EXOSC5 (IntAct/BioGRID) [PMID 25416956]; FAM124A (IntAct/BioGRID) [PMID 25416956]; FAM161A (IntAct/BioGRID) [PMID 25416956]; FANCL (IntAct/BioGRID) [PMID 25416956]; FBXL12 (IntAct/BioGRID) [PMID 25416956, 29892012]; HBZ (IntAct/BioGRID) [PMID 25416956]; HRAS (BioGRID) [PMID 30442766]; HSF2BP (IntAct/BioGRID) [PMID 32296183]; HSPE1 (IntAct/BioGRID) [PMID 32203420]; IPO5 (IntAct/BioGRID) [PMID 32203420]; KRAS (BioGRID) [PMID 30442766].
DOCK8 interacts with KRT40 (IntAct/BioGRID) [PMID 25416956]; LDHA (IntAct/BioGRID) [PMID 32203420]; LDHB (IntAct/BioGRID) [PMID 32203420]; LGALS7 (IntAct/BioGRID) [PMID 32203420]; LGALS7B (IntAct/BioGRID) [PMID 32203420]; LMNB2 (IntAct/BioGRID) [PMID 32203420]; LRCH1 (IntAct/BioGRID) [PMID 24255178, 25416956, 28514442, 31515488, 32203420, 33961781]; LRCH2 (IntAct/BioGRID) [PMID 24255178, 28514442, 32203420, 33961781]; LRCH3 (IntAct/BioGRID) [PMID 24255178, 25416956, 28514442, 32203420, 33961781]; LRCH4 (IntAct/BioGRID) [PMID 28514442, 32203420, 33961781]; LRRC59 (IntAct/BioGRID) [PMID 32203420]; LUC7L2 (IntAct/BioGRID) [PMID 32203420]; LYN (IntAct) [PMID 22581261]; MAGED2 (IntAct/BioGRID) [PMID 32203420]; MCM3 (IntAct/BioGRID) [PMID 32203420]; MED30 (IntAct/BioGRID) [PMID 25416956]; MEOX2 (IntAct/BioGRID) [PMID 25416956, 32296183]; MOB1A (IntAct/BioGRID) [PMID 24255178, 37536630]; MOB1B (IntAct/BioGRID) [PMID 24255178, 37536630]; MORC3 (IntAct/BioGRID) [PMID 26496610]; MRPL2 (IntAct/BioGRID) [PMID 32203420]; MRPL38 (BioGRID) [PMID 25416956]; MRPS28 (BioGRID) [PMID 32203420]; MTG1 (BioGRID) [PMID 25416956]; MYD88 (IntAct) [PMID 22581261].
DOCK8 interacts with MYO6 (IntAct/BioGRID) [PMID 29467281]; NME2 (IntAct/BioGRID) [PMID 32203420]; NRAS (BioGRID) [PMID 30442766]; NSMAF (IntAct/BioGRID) [PMID 26496610]; NUDCD2 (BioGRID) [PMID 32665550]; OPTN (BioGRID) [PMID 31723608]; PA2G4 (IntAct/BioGRID) [PMID 32203420]; PAICS (IntAct/BioGRID) [PMID 32203420]; PCMT1 (IntAct/BioGRID) [PMID 32203420]; PDHA1 (BioGRID) [PMID 32203420]; PDIA3 (IntAct/BioGRID) [PMID 32203420]; PFKFB2 (IntAct/BioGRID) [PMID 26496610]; PFN1 (IntAct/BioGRID) [PMID 32203420]; PGK1 (IntAct/BioGRID) [PMID 32203420]; PIMREG (IntAct/BioGRID) [PMID 26871637]; PPIB (BioGRID) [PMID 32203420]; PRDX3 (IntAct/BioGRID) [PMID 32203420]; PRKCSH (IntAct/BioGRID) [PMID 32203420]; PTK2B (IntAct) [PMID 22581261]; RAC1 (BioGRID) [PMID 15304341]; RHOF (BioGRID) [PMID 31871319]; RPN1 (IntAct/BioGRID) [PMID 32203420]; RPN2 (IntAct/BioGRID) [PMID 32203420]; RPS27A (IntAct/BioGRID) [PMID 32203420]; RTP5 (IntAct/BioGRID) [PMID 25416956].
DOCK8 interacts with RUVBL1 (BioGRID) [PMID 32203420]; S100A7 (IntAct/BioGRID) [PMID 32203420]; S100A8 (IntAct/BioGRID) [PMID 32203420]; S100A9 (IntAct/BioGRID) [PMID 32203420]; SEPTIN7 (IntAct/BioGRID) [PMID 32203420]; SF3A1 (BioGRID) [PMID 32203420]; SHMT2 (IntAct/BioGRID) [PMID 32203420]; SMAD2 (BIND/IntAct/BioGRID) [PMID 15231748]; SNRNP70 (BioGRID) [PMID 32203420]; SNRPF (BioGRID) [PMID 32203420]; SRC (IntAct) [PMID 22581261]; SRSF5 (IntAct/BioGRID) [PMID 32203420]; SRSF8 (IntAct/BioGRID) [PMID 32203420]; SSB (IntAct/BioGRID) [PMID 32203420]; STIP1 (BioGRID) [PMID 32203420]; TAGLN2 (IntAct/BioGRID) [PMID 32203420]; TGM3 (IntAct/BioGRID) [PMID 32203420]; TIFAB (IntAct) [PMID 32101751]; TMEM263 (IntAct/BioGRID) [PMID 32203420]; TPI1 (IntAct/BioGRID) [PMID 32203420]; TPR (IntAct/BioGRID) [PMID 32203420]; UBA1 (IntAct/BioGRID) [PMID 32203420]; XPO1 (BioGRID) [PMID 32203420]; ZFC3H1 (IntAct/BioGRID) [PMID 25416956]; ZNF581 (IntAct/BioGRID) [PMID 25416956].
DOCK8 is in a complex with WAS (CORUM) [PMID 27599296]; WIPF1 (CORUM) [PMID 27599296].